# plus-end kinesin complex

Organism: Homo sapiens
Source: Enrichr library Jensen COMPARTMENTS
Set type: proteins located in a subcellular compartment
Resource: http://compartments.jensenlab.org/

Genes (11):
- CDK1 (cyclin dependent kinase 1)
- CENPE (centromere protein E)
- DLGAP5 (DLG associated protein 5)
- KIF11 (kinesin family member 11)
- KIF16B (kinesin family member 16B)
- KIF2C (kinesin family member 2C)
- LGALS4 (galectin 4)
- NDC80 (NDC80 kinetochore complex component)
- SLC25A16 (solute carrier family 25 member 16)
- TFRC (transferrin receptor)
- ZFYVE9 (zinc finger FYVE-type containing 9)
